Relations of Homo sapiens SCRN1 in curated interaction databases, through Pathway Commons

SCRN1 interacts with ACTA1 (BioGRID) [PMID 35831314]; ARL6IP6 (BioGRID) [PMID 33961781]; C11orf58 (BioGRID) [PMID 22863883]; C11orf65 (BioGRID) [PMID 33961781]; CCDC121 (IntAct/BioGRID) [PMID 28514442, 33961781]; CCDC85C (IntAct/BioGRID) [PMID 28514442, 33961781]; CDK5R1 (BioGRID) [PMID 33961781]; COX10 (BioGRID) [PMID 33961781]; CTSZ (BioGRID) [PMID 33961781]; CTU1 (IntAct/BioGRID) [PMID 28514442, 33961781]; CUL4B (BioGRID) [PMID 30945288]; DDIT4L (IntAct) [PMID 32296183]; DENND4A (IntAct/BioGRID) [PMID 28514442]; DNAJB6 (BioGRID) [PMID 33961781]; EZH2 (BioGRID) [PMID 36517590]; FBXO25 (BioGRID) [PMID 33961781]; FCGR2A (BioGRID) [PMID 33961781]; FGB (IntAct/BioGRID) [PMID 28514442]; GDI1 (BioGRID) [PMID 22863883]; GNAI2 (BioGRID) [PMID 22863883]; GORASP1 (IntAct/BioGRID) [PMID 25416956, 32296183]; GRB2 (BioGRID) [PMID 35831314]; HGS (BioGRID) [PMID 19019082]; HMGB3 (BioGRID) [PMID 22863883]; HSPA4 (BioGRID) [PMID 35831314].
SCRN1 interacts with HTT (IntAct) [PMID 32814053]; LACTB2 (BioGRID) [PMID 33961781]; MAP3K7 (IntAct/BioGRID) [PMID 28514442, 33961781]; MAPT (IntAct/BioGRID) [PMID 31796108, 32812023, 35063084]; MBD1 (BIND) [PMID 14633992]; MBD5 (BioGRID) [PMID 33961781]; MCM3 (BioGRID) [PMID 35831314]; NAGK (BioGRID) [PMID 22863883]; OGT (BioGRID) [PMID 32994395]; POLR1G (IntAct/BioGRID) [PMID 28514442, 33961781]; POPDC3 (IntAct/BioGRID) [PMID 28514442, 33961781]; PRKN (BioGRID) [PMID 35509820]; PRMT1 (BioGRID) [PMID 35831314]; RAB4A (BioGRID) [PMID 37232246]; RBCK1 (BioGRID) [PMID 35831314]; RPN2 (BioGRID) [PMID 36168628]; SCRN2 (BioGRID) [PMID 33961781]; SNRNP27 (BioGRID) [PMID 33961781]; SOD2 (IntAct) [PMID 20195357]; SPTBN1 (BioGRID) [PMID 35831314]; STUB1 (BioGRID) [PMID 35831314]; TAB1 (IntAct/BioGRID) [PMID 28514442, 33961781]; TAB2 (IntAct/BioGRID) [PMID 28514442, 33961781]; TAF6 (BioGRID) [PMID 35831314]; TNFRSF11B (BioGRID) [PMID 33961781].
SCRN1 interacts with TOLLIP (BioGRID) [PMID 33545068]; TRIM67 (BioGRID) [PMID 36215168]; VAPA (IntAct/BioGRID) [PMID 28514442, 33961781]; ZNF25 (IntAct/BioGRID) [PMID 32296183]; ZRANB1 (BioGRID) [PMID 35944360].